Organism: Homo sapiens
Source: CellMarker 2.0
Tissue: Skin
Condition: Cutaneous T cell lymphoma

Marker genes (1):
- PECAM1 (platelet and endothelial cell adhesion molecule 1): reported as CD31; experiment (PMID 34795254)

Cell type: Vasculature cell, Skin, Cutaneous T cell lymphoma
Papers: Immune cell topography predicts response to PD-1 blockade in cutaneous T cell lymphoma. Nature communications 2021 (PMID 34795254)
